Transcription factor: NEUROD6 (neuronal differentiation 6)
Species: Homo sapiens
Database: ChEA3, ARCHS4 co-expression library
Content: the 300 genes whose expression follows the factor's most closely across public RNA-seq samples

Co-expressed genes (300):
NFIB, NFIA, BCL11A, CAMKV, SOX5, CYRIA, CNTNAP2, RUNX1T1, DAB1, XPR1, MYT1L, MAP1B, FOXG1, NELL2, BCL11B, ST6GAL2, CSRP2, ADD2, PHACTR3, PPP2R2B, ATAT1, TMEM108, KIDINS220, SOX4, GRIA1,
AKT3, TIAM2, EPHA5, SEZ6, WASF1, NUDT3, PAK5, SOX11, DPYSL2, TUBB2A, NOL4, RNF182, EFR3B, RASL11B, JPT1, TUBA1A, KCNQ3, TCF4, SSBP2, TSPY14P, CRMP1, NREP, EML1, SLC6A15, SEMA3A,
ZNF286B, TTC3, PLXNA2, CDK5R1, ZBTB18, PPFIA2, CEP170, AFF3, DCX, EMX1, MPPED1, PTPRD, ZFPM2, WDR47, GPR12, RTN1, EPHA7, HECW1, LRRC7, MN1, TP53BP1, FXYD6, MLLT11, MAP2, MARCHF6,
RBFOX2, IGFBPL1, GSTA4, CXADR, ROBO2, PDE1A, ZNF286A, LRRTM4, CTTNBP2, PAFAH1B3, PGAP1, ZNF292, NBEA, OR13J1, SHTN1, LMO3, KIFAP3, PRDM8, KIAA0408, ZNF285, ABHD6, STMN1, CSRNP3, AMER2, ELAVL4,
TM2D3, DISP3, RTN3, SHISA2, SATB2, NHSL1, NTRK3, SLCO5A1, PLPPR1, ASXL3, CDH7, SPIRE1, FEZ1, MPPED2, FNBP1L, SSTR2, CORO2B, TTC9B, MTF2, TUBB2BP1, NXPH2, ZC2HC1A, TIGD1, ANK2, ATL1,
SEPTIN3, NDST3, RALGPS1, SLC24A2, RUFY3, ACTL6B, SNX27, FAM117B, DOK6, SHANK2, PTPRO, THSD7A, HUNK, CLVS1, MEF2C, ATP8A2, SLC44A5, CLASP2, ST8SIA2, DOK5, TRMT9B, SRGAP2C, PJA1, REEP1, ACVR2A,
NOL4L, JAKMIP2, ZNF300, DRAXIN, CACNA1E, TAGLN3, PAPSS1, LRP8, TMEM35A, SBNO1, FAM110B, GDAP1, TUBB, MTCYBP21, ELOVL6, TENM4, GARNL3, PENK, ST18, TBC1D24, TRIM36, CHRM5, LRRC55, NKAIN1, ITPRID1,
SH3GL2, TULP4, CCSER1, NEXMIF, VN1R76P, NECAP1, GRIK3, OVOL3, GPR22, FAM234B, TRIM2, STMN2, ZNF195, ZEB2, KLF7, TAFA1, KDM5B, MARK1, SIAH3, GRIA3, NIM1K, MTCL3, SULT4A1, TUBB3, SRGAP2B,
IP6K2, DYNC1I1, ERC2, PLXNA4, CRYGA, MSRA, KAT6B, RNF24, KIF3C, ZFP37, AUTS2, ADGRB3, NCAM1, RUFY2, WNK3, NSG2, ATCAY, USP3, PTBP2, PRKCA, BICD1, MPP3, TUBB3P1, VTA1, AKAP9,
NOVA2, ST8SIA1, FAT4, LRRC3B, GPRASP3, PA2G4P1, MRPL22P1, FEZF2, KAZN, SCN3A, NUAK1, WIPF3, CLCN4, RAB3A, RALYL, DACT1, SRGAP1, SCN3B, CD200, TERF2IP, KIAA1549, ZNF91, GRIA2, PTPN4, LCOR,
CBX5, PPP1R17, FGF13, ELMOD1, ZNF532, KCNH7, SLITRK1, SERINC1, LRCH2, NYAP2, ZNF160, DLG2, MAGEH1, ENO2, ANKS1B, SLC26A10P, CTNND2, BEX4, CALM1, NRXN1, SPIN1, CEP95, ZNF30, TSC1, DLGAP1,
NEDD4L, SYBU, SNX4, LRRC49, DYNLL1, STXBP1, TRO, KALRN, EDN2, NLGN1, APC, GPR161, RUSC2, PROKR2, CNR1, FUT9, CCSAP, BACH2, ZNF883, ETNK1, INSR, ADNP, KIF21B, KCNT2, ZNF766
